TM4SF5 (Homo sapiens): relations recorded in curated interaction databases

TM4SF5 interacts with AMIGO1 (IntAct/BioGRID) [PMID 32296183]; ARL6IP1 (BioGRID) [PMID 33961781]; ARL6IP5 (BioGRID) [PMID 33961781]; ATL1 (BioGRID) [PMID 33961781]; ATL2 (BioGRID) [PMID 33961781]; ATL3 (BioGRID) [PMID 33961781]; CYSTM1 (BioGRID) [PMID 33961781]; EXOC7 (BioGRID) [PMID 33961781]; FAM241A (BioGRID) [PMID 33961781]; FAM241B (BioGRID) [PMID 33961781]; GOLT1B (BioGRID) [PMID 33961781]; HSDL1 (BioGRID) [PMID 33961781]; IMMP1L (BioGRID) [PMID 33961781]; LCLAT1 (BioGRID) [PMID 33961781]; LETMD1 (BioGRID) [PMID 33961781]; LGALS3 (BioGRID) [PMID 33961781]; MEP1B (IntAct) [PMID 27180358]; NUS1 (BioGRID) [PMID 33961781]; PLSCR1 (BioGRID) [PMID 33961781]; PRAF2 (BioGRID) [PMID 33961781]; PTRH2 (BioGRID) [PMID 33961781]; PXMP2 (BioGRID) [PMID 33961781]; RAC3 (BioGRID) [PMID 33961781]; RTN4 (BioGRID) [PMID 33961781]; SLC25A17 (BioGRID) [PMID 33961781].
TM4SF5 interacts with SLC31A1 (BioGRID) [PMID 33961781]; STX10 (BioGRID) [PMID 33961781]; STX6 (BioGRID) [PMID 33961781]; TMEM43 (BioGRID) [PMID 33961781]; USP22 (BioGRID) [PMID 33961781]; VAMP3 (BioGRID) [PMID 33961781]; VKORC1 (BioGRID) [PMID 33961781].